# fucose-1-phosphate guanylyltransferase activity

Organism: Mus musculus
Source: Gene Ontology annotations
Aspect: molecular function
Evidence codes: IBA biological aspect of ancestor; IDA direct assay; IEA electronic annotation; ISO sequence orthology

Catalysis of the reaction: beta-L-fucose 1-phosphate + GTP + H+ = diphosphate + GDP-beta-L-fucose.

Genes annotated directly (1):
- Fpgt (fucose-1-phosphate guanylyltransferase): enables, IDA PMID:14686921; IDA (part of GDP-L-fucose salvage) PMID:14686921; IEA; IBA; 1 more

Identifier: GO:0047341
Synonyms: GTP:fucose-1-phosphate guanylyltransferase activity
Parent terms: is a guanylyltransferase activity
